Disease: X-linked spermatogenic failure 2
Species: Danio rerio
Database: Alliance of Genome Resources disease annotations
Description: A spermatogenic failure that is characterized by meiotic arrest of spermatocytes and mixed testicular atrophy that has material basis in X-linked inheritance of mutation in the TEX11 gene on chromosome Xq13.
Identifier: DOID:0070185
Synonyms: male infertility from defect in meiosis; SPGFX2; TEX11-RELATED CONDITION
Parent terms: is a X-linked recessive disease; is a spermatogenic failure; is a azoospermia
Evidence codes: IEA electronic annotation

Associated genes (1):
- tex11 (testis expressed 11): implicated via orthology, IEA based on TEX11 (Hsa)
